Organism: Homo sapiens
Source: Harmonizome dataset HMDB Metabolites of Enzymes
Set type: metabolite
Association: protein-metabolite associations by manual literature curation
Measurement: association by literature curation

Genes (34):
- MOGAT3 (monoacylglycerol O-acyltransferase 3)
- CES1 (carboxylesterase 1)
- CETP (cholesteryl ester transfer protein)
- P4HB (prolyl 4-hydroxylase subunit beta)
- CD36 (CD36 molecule (CD36 blood group))
- LIPE (lipase E, hormone sensitive type)
- PNPLA3 (patatin like domain 3, 1-acylglycerol-3-phosphate O-acyltransferase)
- LIPG (lipase G, endothelial type)
- PNLIP (pancreatic lipase)
- APOC3 (apolipoprotein C3)
- DGAT1 (diacylglycerol O-acyltransferase 1)
- DGAT2 (diacylglycerol O-acyltransferase 2)
- PLB1 (phospholipase B1)
- CEL (carboxyl ester lipase)
- PNLIPRP2 (pancreatic lipase related protein 2 (gene/pseudogene))
- APOB (apolipoprotein B)
- PNLIPRP1 (pancreatic lipase related protein 1)
- MOGAT2 (monoacylglycerol O-acyltransferase 2)
- APOA5 (apolipoprotein A5)
- MOGAT1 (monoacylglycerol O-acyltransferase 1)
- APOA4 (apolipoprotein A4)
- APOE (apolipoprotein E)
- LIPC (lipase C, hepatic type)
- CPT2 (carnitine palmitoyltransferase 2)
- CPT1B (carnitine palmitoyltransferase 1B)
- APOA1 (apolipoprotein A1)
- LIPF (lipase F, gastric type)
- SLC27A1 (solute carrier family 27 member 1)
- MTTP (microsomal triglyceride transfer protein)
- PNPLA4 (patatin like domain 4, phospholipase and triacylglycerol lipase)
- LIPA (lipase A, lysosomal acid type)
- LPL (lipoprotein lipase)
- MGLL (monoglyceride lipase)
- CPT1A (carnitine palmitoyltransferase 1A)

Gene set: TG(22:5(4Z,7Z,10Z,13Z,16Z)/22:5(7Z,10Z,13Z,16Z,19Z)/18:4(6Z,9Z,12Z,15Z))
Link: http://www.hmdb.ca/metabolites/HMDB55127
